GO term: defense response to symbiont
Species: Mus musculus
Database: Gene Ontology annotations
Description: Reactions triggered in response to the presence of a symbiont that act to protect or prevent damage to the host.
Identifier: GO:0140546
Parent terms: is a defense response to other organism
Child terms with annotated genes: antimicrobial humoral response (183); symbiont-induced defense-related programmed cell death (1); innate immune response (651); suppression of symbiont entry into host (1)
Aspect: biological process
Further genes annotated only to more specific terms: 740
Evidence codes: IEA electronic annotation; IMP mutant phenotype

Genes annotated directly (1):
- Jak2 (Janus kinase 2): involved in, IMP PMID:12426001; IEA
